SIX4 (Homo sapiens): relations recorded in MSigDB transcription factor motif sets

SIX4 has its expression controlled by BPTF; EGR1; EGR2; EGR3; ELF1; GTF2A1; GTF2A2; HNF1A; HSF1; HSF2; ITGAL; JUN; KAT2B; LEF1; MAF; MAZ; MYB; NR3C1; PAX4; REL; RELA; SP1; SPZ1; SREBF1; SRY.
SIX4 has its expression controlled by TCF4; TEAD1; TFAP2C; VDR; ZEB1; ZIC3.